Disease: digenic dyskeratosis congenita
Species: Drosophila melanogaster
Database: Alliance of Genome Resources disease annotations
Description: A dyskeratosis congenita characterized by combination of mucocutaneous features including abnormal skin pigmentation, nail dystrophy, thin hair, and oral leukoplakia that has material basis in heterozygous mutation in the TYMS gene combined with a specific haplotype in the ENOSF1 gene, both of which reside on chromosome 18p11.
Identifier: DOID:0060984
Synonyms: DKCD; dyskeratosis congenita, digenic; TYMS-RELATED DISORDER
Parent terms: is a dyskeratosis congenita
Evidence codes: IEA electronic annotation

Associated genes (1):
- Ts (Thymidylate synthase): implicated via orthology, IEA based on TYMS (Hsa)
